Organism: Homo sapiens
Source: miEAA, GO Annotations indirect mature

microRNAs (1):
hsa-miR-148b-3p

microRNA set: voltage-gated channel activity (GO:0022832)
